TG(18:2(9Z,12Z)/20:4(8Z,11Z,14Z,17Z)/18:3(9Z,12Z,15Z))
Homo sapiens, Harmonizome dataset HMDB Metabolites of Enzymes

Link: http://www.hmdb.ca/metabolites/HMDB52779
Set type: metabolite
Association: protein-metabolite associations by manual literature curation
Measurement: association by literature curation

Genes (34):
APOA1, APOA4, APOA5, APOB, APOC3, APOE, CD36, CEL, CES1, CETP, CPT1A, CPT1B, CPT2, DGAT1, DGAT2, LIPA, LIPC, LIPE, LIPF, LIPG, LPL, MGLL, MOGAT1, MOGAT2, MOGAT3,
MTTP, P4HB, PLB1, PNLIP, PNLIPRP1, PNLIPRP2, PNPLA3, PNPLA4, SLC27A1
